# bile acid-gated sodium channel activity

Organism: Bos taurus
Source: Gene Ontology annotations
Aspect: molecular function
Evidence codes: IEA electronic annotation

Enables the transmembrane transfer of a sodium ion by a channel that opens when bile acid has been bound by the channel complex or one of its constituent parts.

Genes annotated directly (1):
- ASIC5 (acid sensing ion channel subunit family member 5): enables, IEA

Identifier: GO:0160228
Parent terms: is a sodium channel activity
